Organism: Homo sapiens
Source: Harmonizome dataset Pathway Commons Protein-Protein Interactions
Set type: interacting protein
Association: protein-protein associations from low-throughput or high-throughput protein-protein interaction data
Measurement: association by data aggregation

Genes (15):
- ZNF24 (zinc finger protein 24)
- WWOX (WW domain containing oxidoreductase)
- EIF4B (eukaryotic translation initiation factor 4B)
- ILK (integrin linked kinase)
- WIPF2 (WAS/WASL interacting protein family member 2)
- ASB3 (ankyrin repeat and SOCS box containing 3)
- PXN (paxillin)
- PARVA (parvin alpha)
- KDM1A (lysine demethylase 1A)
- UBC (ubiquitin C)
- SLC4A1 (solute carrier family 4 member 1 (Diego blood group))
- APP (amyloid beta precursor protein)
- SUMO2 (small ubiquitin like modifier 2)
- CSNK2A1 (casein kinase 2 alpha 1)
- SRPK1 (SRSF protein kinase 1)

Gene list: SLC4A1AP
solute carrier family 4 (anion exchanger), member 1, adaptor protein.  (NCBI Entrez Gene Database, 22950)
Link: http://www.ncbi.nlm.nih.gov/gene/22950
